microRNA set: cellular response to pH (GO:0071467)
Species: Mus musculus
Database: miEAA, GO Annotations indirect mature

microRNAs (48):
- mmu-miR-105
- mmu-miR-10a-5p
- mmu-miR-10b-5p
- mmu-miR-1195
- mmu-miR-1199-5p
- mmu-miR-129-1-3p
- mmu-miR-129-2-3p
- mmu-miR-129-5p
- mmu-miR-139-5p
- mmu-miR-149-5p
- mmu-miR-150-5p
- mmu-miR-181a-5p
- mmu-miR-1896
- mmu-miR-190a-5p
- mmu-miR-1971
- mmu-miR-1981-5p
- mmu-miR-19b-3p
- mmu-miR-1a-3p
- mmu-miR-206-3p
- mmu-miR-222-3p
- mmu-miR-291a-3p
- mmu-miR-294-3p
- mmu-miR-295-3p
- mmu-miR-302a-3p
- mmu-miR-302b-3p
- mmu-miR-302d-3p
- mmu-miR-3064-5p
- mmu-miR-3082-5p
- mmu-miR-3085-3p
- mmu-miR-3089-5p
- mmu-miR-3110-5p
- mmu-miR-324-3p
- mmu-miR-425-5p
- mmu-miR-466h-5p
- mmu-miR-466j
- mmu-miR-466m-5p
- mmu-miR-466n-5p
- mmu-miR-5101
- mmu-miR-5125
- mmu-miR-5127
- mmu-miR-5135
- mmu-miR-669m-5p
- mmu-miR-692
- mmu-miR-706
- mmu-miR-759
- mmu-miR-7b-5p
- mmu-miR-804
- mmu-miR-876-5p
